# LEF1 (lymphoid enhancer binding factor 1)

Organism: Homo sapiens
Source: ChEA3 tissue library, hematopoietic
Content: genes co-expressed with the factor in samples of this tissue

Co-expressed genes (300):
PAX5, TCL1A, AC131097.4, IKZF1, TCF3, AEBP1, TRAJ24, TTC7A, BACH2, CD19, TRAJ7, RCSD1, NIBAN3, UHRF1, TRAJ2, TRAJ26, TRAJ29, PITPNM2, MYO18A, TRAJ1, HIP1R, TRAJ5, BCL7A, CD79A, CD22,
LCN8, SEMA6C, MME, DPEP1, PIK3C2B, CD72, GLDC, LRRC14B, TRAJ14, IGHM, SBF1, AHDC1, PIK3CD, CTC-436K13.4, SYVN1, INTS1, IGHV8-51-1, TRAJ3, FAM53B, AC104650.1, TRAJ21, PFKL, LOC440461, PLEKHA2, TRAJ4,
ZNF608, SEPTIN9, ATP2A3, DGKD, RFX5, ELFN2, ARPP21, TRAJ17, MAPKBP1, IKZF2, TRAJ9, FPGS, RASGRP2, IKZF3, SKOR1, AC072052.7, TRAJ18, TRAJ13, TRAJ39, ZHX2, PRKCG, DTX1, CIITA, UGT3A2, RAG1,
PLXNB1, SLC35E2B, H1-9P, GRID2IP, ASH2LP1, ZNF423, TRABD, FAM8A5P, FSCN2, SLC25A51P2, AFF3, CICP22, WDR95P, SPPL2B, BLACE, CDY18P, ABCA7, TCFL5, CHST15, KREMEN2, TBC1D10C, VPREB3, GNG7, GRAMD4, RP1-241P17.7,
NUMA1, MYO18B, RP11-141C7.5, N4BP3, RASAL1, TRAJ51, ARHGEF18, RP11-106D4.3, ZNF117, TNK2, SMARCA4, RP11-234P3.2, BCR, DBH, NTN3, FOXO6, TRAJ19, OR7E55P, CTB-164L20.1, SYNE3, MLXIP, NPAP1P6, AC105443.2, OR7E158P, NFS1,
RP5-1116H23.1, DIPK1C, CDC42BPG, RASD1, GS1-388B5.3, TRAJ48, DEUP1, KLHL14, GAB1, NEIL1, IFIT5, EDEM1, AC007136.1, PANK4, ANTXRLP1, PAG1, MICAL1, RABEP2, LAMA5, WDFY4, MPRIP, CACNB1, FBRSL1, SLC41A1, MSGN1,
NOP53, VPREB1, LCN10, MELTF, PLCH1, AMH, ZBTB18, TRIM44, TRAV27, PPP1R18, ZFP36L1, CXCR4, IGLJ1, TCL1B, CDH24, CCND3, CARMIL2, RP11-35N6.6, KIF18B, CH507-9B2.2, SIT1, TP53I13, COX8C, TBC1D14, PTMA,
POU2AF1, AC010975.2, FRG2EP, CARD11, TIA1, TRAJ37, IRAG2, LRRC37A15P, CMTM8, RCBTB1, GRAP, TAPT1, IGHVII-78-1, KMT2D, ZSCAN18, ADARB1, ARHGAP33, LARGE2, TMEM243, TLE5, PIK3AP1, TRIM60P19, EIF4E, ABCB4, HCFC1,
RP11-257K9.8, FCRL1, VAT1L, CIC, SLC44A2, DNTT, CELSR2, RPSAP20, APBB1IP, ANTXRL, IL7R, NOX1, GCSAM, EPHA7, RP11-12J10.3, INTS8, RCAN1, RP11-472F14.4, MKI67, RP13-685P2.7, PRRC2B, SLC7A3, DOT1L, QRSL1, TRAJ38,
RP11-216L13.16, CDK9, BSN, AP1B1P2, TRAJ56, RP11-467N20.7, SRRM2, HNRNPA0, CYFIP2, BAHCC1, TOP2B, RP11-460N20.3, DDX5, RUBCNL, PTK2B, PACSIN2, PBXIP1, CRAMP1, TTYH3, IL18BP, KRTAP4-6, RP1-81D8.5, ADH5P2, MTCYBP3, NUDT19P3,
AUTS2, RBM12B, BLK, MALT1, CTD-2012J19.1, ZCCHC7, RP11-40A7.2, SPTBN1, PXDN, ACSS1, ICOSLG, PRR13P4, AXIN2, NFATC4, MZB1, SELENOO, LTB, IQSEC3P1, AK8, KCNJ13, BANK1, RAPGEF1, NDUFB11P1, ITIH3, HS3ST3B1,
CORO2B, RP11-378J18.10, SLC38A2, MYO3A, CYTH3, RP11-267D19.2, ORMDL3, SSBP2, GPR152, CLEC2D, ZNF775, MMP17, ZMIZ1, LACTBL1, RHOT1P2, ZNF316, HPS4, ILF3, RP13-766D20.1, NACAP7, TMEM131L, TRAJ57, GEMIN8P3, RP11-402P6.12, BTG2
